Relations of Homo sapiens CTHRC1 in curated interaction databases, through Pathway Commons

CTHRC1 interacts with C1QTNF3 (BioGRID) [PMID 33961781]; CBLN4 (BioGRID) [PMID 33961781]; CD48 (BioGRID) [PMID 33961781]; CNTNAP3 (BioGRID) [PMID 33961781]; DDX39A (BioGRID) [PMID 32393512]; FBXO2 (BioGRID) [PMID 33961781]; GPIHBP1 (BioGRID) [PMID 33961781]; H3-3A (BioGRID) [PMID 36089195]; H3-3B (BioGRID) [PMID 36089195]; KIF14 (BioGRID) [PMID 31586073]; KIF20A (BioGRID) [PMID 31586073]; KLHL22 (BioGRID) [PMID 33961781]; NXPH1 (BioGRID) [PMID 33961781]; NXPH2 (BioGRID) [PMID 33961781]; PLAUR (BioGRID) [PMID 33961781]; PRG2 (BioGRID) [PMID 33961781]; RPN2 (BioGRID) [PMID 36168628]; SQSTM1 (BioGRID) [PMID 30581152]; TFAP2C (IntAct) [PMID 24835590]; VAPA (IntAct/BioGRID) [PMID 30021884]; ZDHHC17 (IntAct/BioGRID) [PMID 24705354].